Disease: atrichia with papular lesions
Species: Caenorhabditis elegans
Database: Alliance of Genome Resources disease annotations
Description: An alopecia characterized by irreversible hair loss during the neonatal period on all hear-bearing areas of the body followed by development of papular lesions all over the body that has material basis in mutations in the HR gene on chromosome 8p21.3.
Identifier: DOID:0060689
Synonyms: APL; papular atrichia
Parent terms: is a autosomal recessive disease; is a vesiculobullous skin disease; is a alopecia
Evidence codes: IEA electronic annotation

Associated genes (1):
- odc-1 (Ornithine decarboxylase): implicated via orthology, IEA based on Odc1 (Mmu)
